Organism: Arabidopsis thaliana
Source: Gene Ontology annotations
Aspect: biological process
Evidence codes: IMP mutant phenotype

Genes annotated directly (1):
- VCL1 (vacuoleless1 (VCL1)): involved in, IMP PMID:11702788

GO term: vesicle fusion with vacuole
The joining of the lipid bilayer membrane around a vesicle with the lipid bilayer membrane around the vacuole.
Identifier: GO:0051469
Parent terms: is a vesicle fusion; is a vacuole fusion
